Organism: Drosophila melanogaster
Source: FlyBase gene groups

Members (4):
- Gem3 (Gemin 3)
- Gem2 (Gemin 2)
- rig (rigor mortis)
- Smn

Gene group: Survival motor neuron complex - gem4c variant (SMN-C-4C)
Identifier: FBgg0001832
Parent terms: subgroup of Survival motor neuron complex variants (SMN-CPX)
